Organism: Homo sapiens
Source: ChEA3 tissue library, hematopoietic
Content: genes co-expressed with the factor in samples of this tissue

Co-expressed genes (300):
IRX3, ARC, FOXC1, C11orf96, PLPPR3, HOMER3, FOXJ1, GRIN3B, HOXA11, CHPF2, CFD, FGFRL1, OSBPL5, IGFBP7, ZNF219, VIM, FGF14, CASKIN1, HSPB2-C11orf52, NKX2-3, RP11-468E2.2, GNA15, LMNA, ADIRF, ATP5F1AP2,
SPNS2, RPS24, SDF4, TREH, CTC-260F20.3, TRGC1, HNRNPL, CRYAB, GAL3ST2, DDTL, MYL9, LAMP1, PPIC, SIX2, RPL37, RP11-5A19.5, ERF, COL4A5, SPATA2L, RP11-201K10.3, AC007192.4, PCSK4, HPCA, SLC38A10, CEBPA,
CTD-2207O23.10, LUM, KRTAP1-5, GOLGA8N, NAB2, HOXC9, PDLIM4, CORO1B, CPD, IER5L, INO80B-WBP1, ATP6V1C2, METRNL, ZNF428, NNMT, EEF2, TRBV8-2, CBX8, PRR7, PHLDA2, ZNF768, RNASEK-C17orf49, CIMIP2B, LRFN4, AKT1,
MDFI, TBC1D9B, RPL26, MAP1LC3A, CBARP, QSOX1, IGFBP2, DPP7, DCAF15, TRBV5-3, RAB35, RALY, GGN, USP20, SDC2, VAT1, ACTN4, INPPL1, ABHD17A, IRX2-DT, ZNF598, FLG, PLXNB1, CLEC11A, TMEM259,
RP11-666F17.2, GDF1, CATSPERH, MGAT4B, GPC4, C11orf87, UBALD1, U2AF2, RPL37A, SSBP4, GJD3, SLC2A4RG, YKT6, EIF4H, SEC61A1, HOXC11, NEU4, NELFB, KDM5C, MBOAT7, TAF10, RPL17-C18orf32, RPL12, FOXD1, DCN,
HOXB3, KLF16, HOXA9, FOXD4, HOXA10, EIF4A1, PRSS57, TMEM164, FZR1, SF3A2, CCDC106, NSMF, TMEM102, NFE2L1, ZNF3, P4HB, CCN1, SLC9A3, ST3GAL4, FZD8, UBE2S, MTA1, EVA1B, FGF7, PCBP4,
KLF13, KRTAP1-1, KITLG, RALGDS, ACAP3, SLC75A1, PTBP1, RP11-271K11.1, SLC26A1, ANAPC2, JUN, FREY1, CTHRC1, TRNP1, ZNF787, RAB5C, TNFRSF4, KIRREL2, CITED2, FNDC4, CRIP2, PNPLA2, ZDHHC8, RPL10A, PHLDA1,
STAC3, CPA3, SLC52A2, CD99, CENPB, ETS2, SURF4, RPS2, SCRIB, ASIC3, FGF10, NACC1, LENG8, PPAN-P2RY11, ARHGDIA, CRTAP, KCNK15, RPL22, IFITM10, GANAB, DMXL2, RPL6, DUSP8P1, CARD9, UBE2M,
DSTN, PRRC2A, PI15, AP1S1, CSRNP1, WASH5P, HDAC10, MXD4, ARHGEF2, HNRNPUL1, CDKN2A, FTH1, MAMDC2, ATN1, HOXD8, RPL32, ADAMTS14, MLLT1, ZNF777, H1-10, AADACP1, FZD2, ZDHHC1, DVL1, PERM1,
HMG20B, CDC42EP5, ELF4, TRAF4, MRC2, RPS9, NETO1, JUND, HOXA6, WDR45B, C5orf46, EMP3, CAVIN3, PPP6R1, PCDH18, ANXA1, HOXC10, ADGRB1, RRBP1, CFAP184, CERS1, CCDC71L, PKD1P1, ELK1, UBXN11,
MEGF6, SCYL1, MAN2B1, ATP2A2, CLCN7, SCAF1, ANXA2, ARMH1, BAHCC1, UBA52, AGBL5, MAP7D1, PCSK7, RP11-958N24.1, LRRC24, OS9, SH3BP5L, RP3-431A14.4, SPN, PIEZO1, ARFGAP1, BMP1, TMEM54, C8orf82, RPL28,
NKX3-2, RPL4, DUSP5P1, CCAR2, REXO1, HOXA5, TPT1, SNAPC2, ACTR1B, RHPN1, LMF2, RP11-1212A22.1, TNFRSF12A, GMDS, DAZAP1, RPL17, LZTS2, ACADVL, TLE5, SENP3, ACIN1, DDX39B, MAZ, NOMO2, SPARC

Transcription factor: IRX5 (iroquois homeobox 5)
